Isw1a complex
Homo sapiens, Enrichr library Jensen COMPARTMENTS

Set type: proteins located in a subcellular compartment
Resource: http://compartments.jensenlab.org/

Genes (23):
- BAZ1A (bromodomain adjacent to zinc finger domain 1A)
- CHD1 (chromodomain helicase DNA binding protein 1)
- DNASE1 (deoxyribonuclease 1)
- H4C1 (H4 clustered histone 1)
- H4C11 (H4 clustered histone 11)
- H4C13 (H4 clustered histone 13)
- H4C14 (H4 clustered histone 14)
- H4C15 (H4 clustered histone 15)
- H4C16 (H4 histone 16)
- H4C2 (H4 clustered histone 2)
- H4C3 (H4 clustered histone 3)
- H4C4 (H4 clustered histone 4)
- H4C5 (H4 clustered histone 5)
- H4C6 (H4 clustered histone 6)
- H4C8 (H4 clustered histone 8)
- H4C9 (H4 clustered histone 9)
- KAT2A (lysine acetyltransferase 2A)
- KAT2B (lysine acetyltransferase 2B)
- SIRT1 (sirtuin 1)
- SIRT2 (sirtuin 2)
- SMARCA1 (SNF2 related chromatin remodeling ATPase 1)
- SMARCA5 (SNF2 related chromatin remodeling ATPase 5)
- SUPT4H1 (SPT4 homolog, DSIF elongation factor subunit)
